# CD70

Organism: Homo sapiens
Source: Harmonizome dataset Pathway Commons Protein-Protein Interactions
Set type: interacting protein
Association: protein-protein associations from low-throughput or high-throughput protein-protein interaction data
Measurement: association by data aggregation

CD70 molecule. The protein encoded by this gene is a cytokine that belongs to the tumor necrosis factor (TNF) ligand family. This cytokine is a ligand for TNFRSF27/CD27. It is a surface antigen on activated, but not on resting, T and B lymphocytes. It induces proliferation of costimulated T cells, enhances the generation of cytolytic T cells, and contributes to T cell activation. This cytokine is also reported to play a role in regulating B-cell activation, cytotoxic function of natural killer cells, and immunoglobulin sythesis. [provided by RefSeq, Jul 2008] (NCBI Entrez Gene Database, 970)

Genes (3):
CD27, ELAVL1, UBC

Link: http://www.ncbi.nlm.nih.gov/gene/970
